GOBP_TOOTH_MINERALIZATION
Homo sapiens, MSigDB 2026.2.Hs, GO biological process

tooth mineralization

Exact source: GO:0034505

Members (23):
ALPL AMELX AMELY AMTN ANKH ASPN BCOR CFTR COL1A1 ENAM FAM20A FAM20C HACD1 MMP20 ODAPH SLC24A4 SLC4A2 STIM1 TBX1 TFAP2A TSPEAR WLS WNT6
